# IRAK4

Organism: Homo sapiens
Source: miEAA, miRTarBase mature

microRNAs (76):
- hsa-miR-6512-3p
- hsa-miR-6884-5p
- hsa-miR-552-3p
- hsa-miR-1827
- hsa-miR-7113-3p
- hsa-miR-302a-3p
- hsa-miR-6716-5p
- hsa-miR-186-3p
- hsa-miR-7162-3p
- hsa-miR-302c-3p
- hsa-miR-302e
- hsa-miR-6720-5p
- hsa-miR-940
- hsa-miR-302b-3p
- hsa-miR-5089-5p
- hsa-miR-6893-5p
- hsa-miR-3929
- hsa-miR-5589-5p
- hsa-miR-17-5p
- hsa-miR-520e-3p
- hsa-miR-218-1-3p
- hsa-miR-490-3p
- hsa-miR-512-3p
- hsa-miR-6890-3p
- hsa-miR-485-5p
- hsa-miR-372-3p
- hsa-miR-6783-5p
- hsa-miR-4649-3p
- hsa-miR-4327
- hsa-miR-1234-3p
- hsa-miR-519d-3p
- hsa-miR-520b-3p
- hsa-miR-520g-3p
- hsa-miR-10a-3p
- hsa-miR-520h
- hsa-miR-6791-5p
- hsa-miR-526b-3p
- hsa-miR-7107-5p
- hsa-miR-6506-5p
- hsa-miR-215-5p
- hsa-miR-1304-3p
- hsa-miR-370-3p
- hsa-miR-4772-3p
- hsa-miR-150-5p
- hsa-miR-665
- hsa-miR-4731-5p
- hsa-miR-6778-3p
- hsa-miR-628-5p
- hsa-miR-93-5p
- hsa-miR-6808-5p
- hsa-miR-520c-3p
- hsa-miR-106b-5p
- hsa-miR-373-3p
- hsa-miR-520a-3p
- hsa-miR-4308
- hsa-miR-3074-5p
- hsa-miR-7160-5p
- hsa-miR-20a-5p
- hsa-miR-4478
- hsa-miR-132-3p
- hsa-miR-520d-3p
- hsa-miR-4292
- hsa-miR-619-5p
- hsa-miR-6893-3p
- hsa-miR-106a-5p
- hsa-miR-7151-3p
- hsa-miR-20b-5p
- hsa-miR-1207-5p
- hsa-miR-6722-3p
- hsa-miR-4763-3p
- hsa-miR-7851-3p
- hsa-miR-1909-3p
- hsa-miR-302d-3p
- hsa-miR-212-3p
- hsa-miR-192-5p
- hsa-miR-7152-5p
